Organism: Homo sapiens
Source: miEAA, GO Annotations indirect mature

microRNAs (80):
- hsa-miR-106a-5p
- hsa-miR-106b-5p
- hsa-miR-124-3p
- hsa-miR-130b-3p
- hsa-miR-142-5p
- hsa-miR-1468-3p
- hsa-miR-17-5p
- hsa-miR-192-5p
- hsa-miR-193b-3p
- hsa-miR-20a-3p
- hsa-miR-20a-5p
- hsa-miR-20b-5p
- hsa-miR-215-5p
- hsa-miR-217-5p
- hsa-miR-25-5p
- hsa-miR-26b-5p
- hsa-miR-302f
- hsa-miR-3065-5p
- hsa-miR-3191-5p
- hsa-miR-320a-3p
- hsa-miR-329-3p
- hsa-miR-335-5p
- hsa-miR-33a-5p
- hsa-miR-33b-5p
- hsa-miR-342-3p
- hsa-miR-34a-5p
- hsa-miR-3529-3p
- hsa-miR-3606-3p
- hsa-miR-3609
- hsa-miR-3617-5p
- hsa-miR-362-3p
- hsa-miR-3688-3p
- hsa-miR-377-5p
- hsa-miR-4434
- hsa-miR-4516
- hsa-miR-4531
- hsa-miR-455-3p
- hsa-miR-4635
- hsa-miR-4694-3p
- hsa-miR-4698
- hsa-miR-4729
- hsa-miR-4747-5p
- hsa-miR-4796-3p
- hsa-miR-484
- hsa-miR-513a-3p
- hsa-miR-513c-3p
- hsa-miR-5196-5p
- hsa-miR-519a-3p
- hsa-miR-519b-3p
- hsa-miR-519c-3p
- hsa-miR-519d-3p
- hsa-miR-526b-3p
- hsa-miR-548ah-5p
- hsa-miR-548at-5p
- hsa-miR-548c-3p
- hsa-miR-5579-5p
- hsa-miR-5583-3p
- hsa-miR-5590-3p
- hsa-miR-561-3p
- hsa-miR-5702
- hsa-miR-5703
- hsa-miR-577
- hsa-miR-584-5p
- hsa-miR-605-3p
- hsa-miR-6086
- hsa-miR-627-5p
- hsa-miR-641
- hsa-miR-6499-3p
- hsa-miR-6516-5p
- hsa-miR-658
- hsa-miR-6807-3p
- hsa-miR-6807-5p
- hsa-miR-6825-5p
- hsa-miR-7-5p
- hsa-miR-8076
- hsa-miR-8081
- hsa-miR-8485
- hsa-miR-93-5p
- hsa-miR-937-5p
- hsa-miR-98-5p

microRNA set: negative regulation of myelination (GO:0031642)
